# dilated cardiomyopathy

Organism: Xenopus tropicalis
Source: Alliance of Genome Resources disease annotations
Evidence codes: IEA electronic annotation

An intrinsic cardiomyopathy that is characterized by an an enlarged heart and damage to the myocardium causing the heart to pump blood inefficiently.

Associated genes (254):
- col8a1: marker via orthology, IEA based on COL8A1 (Hsa)
- gata5: implicated via orthology, IEA based on GATA5 (Hsa)
- mdm4 (MDM4, p53 regulator): implicated via orthology, IEA based on Mdm4 (Mmu)
- erbb2: implicated via orthology, IEA based on Erbb2 (Mmu) | marker via orthology, IEA based on ERBB2 (Hsa)
- mhc1-uba12: implicated via orthology, IEA based on HFE (Hsa)
- mtif3: implicated via orthology, IEA based on Mtif3 (Mmu)
- tnni1.2: implicated via orthology, IEA based on wupA (Dme)
- cacng8: marker via orthology, IEA based on CACNG8 (Hsa)
- psen1: implicated via orthology, IEA based on Psn (Dme)
- jag1: implicated via orthology, IEA based on Ser (Dme)
- tbx21: marker via orthology, IEA based on TBX21 (Hsa)
- cs: implicated via orthology, IEA based on CS (Hsa)
- pdcd1: implicated via orthology, IEA based on Pdcd1 (Mmu)
- camk2d: implicated via orthology, IEA based on Camk2d (Rno)
- ppargc1a: implicated via orthology, IEA based on Ppargc1a (Rno)
- dsc3: marker via orthology, IEA based on Dsc2 (Rno)
- mhc1-uda (major histocompatibility complex, class 1, UD alpha chain): implicated via orthology, IEA based on HFE (Hsa)
- ppp3r1: implicated via orthology, IEA based on PPP3R1 (Hsa), Ppp3r1 (Mmu)
- myh3: implicated via orthology, IEA based on Mhc (Dme)
- phc1: implicated via orthology, IEA based on Phc1 (Mmu)
- gnaq (guanine nucleotide binding protein (G protein), q polypeptide): implicated via orthology, IEA based on Gnaq (Mmu)
- mr1l: implicated via orthology, IEA based on HFE (Hsa)
- csrp3 (cysteine and glycine rich protein 3): implicated via orthology, IEA based on CSRP3 (Hsa)
- il10: marker via orthology, IEA based on Il10 (Rno)
- adrb1: implicated via orthology, IEA based on Adrb1 (Rno)
- srf: implicated via orthology, IEA based on Srf (Mmu)
- mtpn: marker via orthology, IEA based on MTPN (Hsa)
- dll3: implicated via orthology, IEA based on Delta (Dme)
- LOC100490728: implicated via orthology, IEA based on HFE (Hsa)
- jag2: implicated via orthology, IEA based on Ser (Dme)
- myh8: implicated via orthology, IEA based on Mhc (Dme)
- psen2: implicated via orthology, IEA based on Psn (Dme)
- rab1a: implicated via orthology, IEA based on Rab1a (Mmu)
- ldb3: implicated via orthology, IEA based on LDB3 (Hsa)
- col16a1: marker via orthology, IEA based on COL16A1 (Hsa)
- mhc1-uaa: implicated via orthology, IEA based on HFE (Hsa)
- myh7b: implicated via orthology, IEA based on Mhc (Dme)
- cd40: marker via orthology, IEA based on CD40 (Hsa)
- tgfbr2: implicated via orthology, IEA based on TGFBR2 (Hsa)
- creb1: implicated via orthology, IEA based on CREB1 (Hsa)
- trpa1: implicated via orthology, IEA based on Trpa1 (Rno)
- ncoa6: implicated via orthology, IEA based on Ncoa6 (Mmu)
- mhc1-uba7.6 (major histocompatibility complex, class 1, UB alpha chain, subfamily 7, member 6): implicated via orthology, IEA based on HFE (Hsa)
- mhc1-uba2.2: implicated via orthology, IEA based on HFE (Hsa)
- emd: implicated via orthology, IEA based on EMD (Hsa)
- LOC101730384: implicated via orthology, IEA based on Stim (Dme)
- timp3: implicated via orthology, IEA based on Timp3 (Mmu)
- cox7a1: implicated via orthology, IEA based on Cox7a1 (Mmu)
- mhc1-uba13: implicated via orthology, IEA based on HFE (Hsa)
- tafazzin: implicated via orthology, IEA based on TAFAZZIN (Hsa)
- actc1: implicated via orthology, IEA based on ACTC1 (Hsa)
- mhc1-uba14: implicated via orthology, IEA based on HFE (Hsa)
- axin2: marker via orthology, IEA based on Axin2 (Rno)
- prkca: implicated via orthology, IEA based on PRKCA (Hsa)
- nexn (nexilin F-actin binding protein): implicated via orthology, IEA based on NEXN (Hsa)
- ogdh: implicated via orthology, IEA based on Ogdh1 (Dme)
- vezf1 (vascular endothelial zinc finger 1): implicated via orthology, IEA based on VEZF1 (Hsa)
- tpm1: implicated via orthology, IEA based on Tm2 (Dme)
- bcl2: marker via orthology, IEA based on Bcl2 (Rno)
- sod2 (superoxide dismutase 2): implicated via orthology, IEA based on SOD2 (Hsa), Sod2 (Mmu)
- sp4: implicated via orthology, IEA based on SP4 (Hsa)
- mhc1-uba1.2: implicated via orthology, IEA based on HFE (Hsa)
- mhc1-uba7.2: implicated via orthology, IEA based on HFE (Hsa)
- mrps12: implicated via orthology, IEA based on MRPS12 (Sce)
- ctf1: implicated via orthology, IEA based on CTF1 (Hsa)
- fas: marker via orthology, IEA based on Fas (Rno)
- LOC100492282 (mas-related G-protein coupled receptor member D): implicated via orthology, IEA based on Mrgprd (Mmu)
- col15a1: implicated via orthology, IEA based on Mp (Dme)
- bag3: implicated via orthology, IEA based on bag3 (Dre)
- dyrk1a: implicated via orthology, IEA based on Dyrk1a (Rno)
- stim1: implicated via orthology, IEA based on Stim (Dme)
- gdf3: marker via orthology, IEA based on GDF1 (Hsa)
- il13ra2: marker via orthology, IEA based on IL13RA2 (Hsa)
- agtr1: implicated via orthology, IEA based on Agtr1a (Rno)
- ppcs: implicated via orthology, IEA based on CAB2 (Sce), Ppcs (Dme)
- myh4: implicated via orthology, IEA based on Mhc (Dme)
- ttn (titin): implicated via orthology, IEA based on TTN (Hsa), ttn.2 (Dre) | marker via orthology, IEA based on TTN (Hsa)
- flii (FLII actin remodeling protein): implicated via orthology, IEA based on FLII (Hsa)
- mhc1-uba4: implicated via orthology, IEA based on HFE (Hsa)
- ppp3ca: implicated via orthology, IEA based on Ppp3ca (Mmu)
- get3 (guided entry of tail-anchored proteins factor 3, ATPase): implicated via orthology, IEA based on GET3 (Hsa)
- myh7l: implicated via orthology, IEA based on Mhc (Dme)
- edn1: marker via orthology, IEA based on EDN1 (Hsa)
- LOC116411743: implicated via orthology, IEA based on Mrgprd (Mmu)
- tpm4: implicated via orthology, IEA based on Tm2 (Dme)
- tnnt2: implicated via orthology, IEA based on TNNT2 (Hsa)
- ctsl: implicated via orthology, IEA based on Ctsl (Mmu)
- cacnb4 (calcium channel, voltage-dependent, beta 4 subunit): implicated via orthology, IEA based on CACNB4 (Hsa)
- myocd: marker via orthology, IEA based on MYOCD (Hsa) | implicated via orthology, IEA based on Myocd (Mmu)
- fads2: marker via orthology, IEA based on FADS2 (Hsa)
- tp53: marker via orthology, IEA based on Tp53 (Rno)
- LOC108646195: implicated via orthology, IEA based on icam3 (Dre)
- ace: implicated via orthology, IEA based on ACE (Hsa)
- myzap (myocardial zonula adherens protein): implicated via orthology, IEA based on MYZAP (Hsa)
- ogdhl: implicated via orthology, IEA based on Ogdh1 (Dme)
- prkcb: implicated via orthology, IEA based on PRKCB (Hsa)
- popdc2: implicated via orthology, IEA based on POPDC2 (Hsa)
- mhc1-uca: implicated via orthology, IEA based on HFE (Hsa)
- ankrd1: implicated via orthology, IEA based on ANKRD1 (Hsa)
- casp3.2: marker via orthology, IEA based on Casp3 (Rno)
- mhc1-uba16: implicated via orthology, IEA based on HFE (Hsa)
- mbnl2: implicated via orthology, IEA based on mbl (Dme)
- cdk8: implicated via orthology, IEA based on CDK8 (Hsa)
- pln (phospholamban): implicated via orthology, IEA based on pln1 (Dre)
- LOC100495968: implicated via orthology, IEA based on Mhc (Dme)
- ppa2: implicated via orthology, IEA based on PPA2 (Sce)
- rragc (Ras related GTP binding C): implicated via orthology, IEA based on RRAGC (Hsa)
- rps6kb1: marker via orthology, IEA based on Rps6kb1 (Rno)
- ptger4: implicated via orthology, IEA based on Ptger4 (Mmu)
- col1a2: marker via orthology, IEA based on COL1A2 (Hsa)
- ppa1: implicated via orthology, IEA based on PPA2 (Sce)
- celf3: implicated via orthology, IEA based on bru3 (Dme)
- eef1a2: implicated via orthology, IEA based on TEF2 (Sce)
- c7h10orf71: implicated via orthology, IEA based on 3425401B19Rik (Mmu)
- cxcl2: marker via orthology, IEA based on Cxcl1 (Rno)
- nr2f2: implicated via orthology, IEA based on Nr2f2 (Mmu)
- casp10: marker via orthology, IEA based on Casp8 (Rno)
- celf4: implicated via orthology, IEA based on CELF4 (Hsa), bru3 (Dme)
- mhc1-uba7.5: implicated via orthology, IEA based on HFE (Hsa)
- trdn: marker via orthology, IEA based on TRDN (Hsa)
- eya4: implicated via orthology, IEA based on EYA4 (Hsa)
- mhc1-uba6: implicated via orthology, IEA based on HFE (Hsa)
- eef1a1: implicated via orthology, IEA based on TEF2 (Sce)
- 42sp50: implicated via orthology, IEA based on TEF2 (Sce)
- col18a1: implicated via orthology, IEA based on Mp (Dme)
- gja1: marker via orthology, IEA based on GJA1 (Hsa), Gja1 (Rno)
- LOC108644500: implicated via orthology, IEA based on icam3 (Dre)
- mhc1-uba5 (major histocompatibility complex, class 1, UB alpha chain, subfamily 5): implicated via orthology, IEA based on HFE (Hsa)
- igf1: implicated via orthology, IEA based on IGF1 (Hsa)
- rbp4: marker via orthology, IEA based on RBP4 (Hsa)
- mhc1-uba13.3: implicated via orthology, IEA based on HFE (Hsa)
- des: marker via orthology, IEA based on DES (Hsa)
- mas1l: marker via orthology, IEA based on Mas1 (Rno) | implicated via orthology, IEA based on Mrgprd (Mmu)
- mhc1-uba13.4: implicated via orthology, IEA based on HFE (Hsa)
- myh13: implicated via orthology, IEA based on Mhc (Dme)
- cat: marker via orthology, IEA based on CAT (Hsa)
- LOC100494743: implicated via orthology, IEA based on icam3 (Dre)
- tbx20: implicated via orthology, IEA based on Tbx20 (Mmu)
- mef2a: implicated via orthology, IEA based on MEF2A (Hsa)
- orai1: implicated via orthology, IEA based on Orai (Dme)
- rbm20: implicated via orthology, IEA based on RBM20 (Hsa)
- lmod2: implicated via orthology, IEA based on Lmod2 (Mmu)
- ptpn11: implicated via orthology, IEA based on Ptpn11 (Mmu)
- tnni1: implicated via orthology, IEA based on wupA (Dme)
- agtr2: marker via orthology, IEA based on AGTR2 (Hsa), Agtr2 (Rno)
- gch1: marker via orthology, IEA based on GCH1 (Hsa)
- vcl: implicated via orthology, IEA based on VCL (Hsa)
- lrrc10: implicated via orthology, IEA based on Lrrc10 (Mmu)
- col3a1: marker via orthology, IEA based on COL3A1 (Hsa)
- dner (delta/notch like EGF repeat containing): implicated via orthology, IEA based on wry (Dme)
- LOC100485637: implicated via orthology, IEA based on Mhc (Dme), Myh6 (Mmu); IEA based on MYH7 (Hsa)
- bcl2l1: marker via orthology, IEA based on Bcl2l1 (Rno)
- rara: implicated via orthology, IEA based on RARA (Hsa)
- tnni3k (TNNI3 interacting kinase): implicated via orthology, IEA based on TNNI3K (Hsa)
- hopx: marker via orthology, IEA based on HOPX (Hsa)
- mhc1-uba7.3: implicated via orthology, IEA based on HFE (Hsa)
- dll1: implicated via orthology, IEA based on Delta (Dme)
- LOC100494903: implicated via orthology, IEA based on icam3 (Dre)
- pde9al: marker via orthology, IEA based on PDE9A (Hsa)
- nebl: implicated via orthology, IEA based on NEBL (Hsa)
- irx5: marker via orthology, IEA based on IRX5 (Hsa)
- sgcd: implicated via orthology, IEA based on SGCD (Hsa)
- gpx1: implicated via orthology, IEA based on GPX1 (Hsa)
- med1: implicated via orthology, IEA based on Med1 (Mmu)
- dnm1l: implicated via orthology, IEA based on Dnm1l (Mmu)
- lmna (lamin A/C): implicated via orthology, IEA based on LMNA (Hsa)
- LOC100494223 (protein S100-B): marker via orthology, IEA based on S100B (Hsa)
- LOC100495065: implicated via orthology, IEA based on Mhc (Dme)
- snai1: implicated via orthology, IEA based on Snai1 (Mmu)
- LOC100495918: marker via orthology, IEA based on NPPB (Hsa)
- mhc1-uba15: implicated via orthology, IEA based on HFE (Hsa)
- egfr: implicated via orthology, IEA based on EGFR (Hsa), Egfr (Rno)
- myh15: implicated via orthology, IEA based on Mhc (Dme)
- mhc2-dab: implicated via orthology, IEA based on HLA-DQB1 (Hsa)
- rtf1: implicated via orthology, IEA based on Rtf1 (Mmu)
- tfap2a: marker via orthology, IEA based on TFAP2A (Hsa)
- nrap: implicated via orthology, IEA based on NRAP (Hsa)
- mas1: marker via orthology, IEA based on Mas1 (Rno)
- dag1: implicated via orthology, IEA based on Dag1 (Mmu)
- yme1l1: implicated via orthology, IEA based on Yme1l1 (Mmu)
- mbnl1: implicated via orthology, IEA based on mbl (Dme)
- azgp1 (provisional): implicated via orthology, IEA based on HFE (Hsa)
- ucn (urocortin): marker via orthology, IEA based on UCN (Hsa)
- rbm24: implicated via orthology, IEA based on Rbm24 (Mmu)
- isl1: implicated via orthology, IEA based on ISL1 (Hsa)
- lepr: implicated via orthology, IEA based on LEPR (Hsa)
- exosc1: implicated via orthology, IEA based on CSL4 (Sce)
- tnf (tumor necrosis factor): implicated via orthology, IEA based on Tnf (Mmu) | marker via orthology, IEA based on TNF (Hsa)
- LOC116411742: implicated via orthology, IEA based on Mrgprd (Mmu)
- myh2: implicated via orthology, IEA based on Mhc (Dme)
- hbegf (heparin-binding EGF-like growth factor): implicated via orthology, IEA based on HBEGF (Hsa)
- mhc1-uba13.2: implicated via orthology, IEA based on HFE (Hsa)
- col21a1: marker via orthology, IEA based on COL21A1 (Hsa)
- irf4: marker via orthology, IEA based on IRF4 (Hsa)
- dsg2: implicated via orthology, IEA based on DSG2 (Hsa) | marker via orthology, IEA based on Dsg2 (Rno)
- dicer1: implicated via orthology, IEA based on Dicer1 (Mmu)
- mhc1-uba16.3: implicated via orthology, IEA based on HFE (Hsa)
- tnni3: implicated via orthology, IEA based on TNNI3 (Hsa), Tnni3 (Rno), wupA (Dme)
- LOC100495802: implicated via orthology, IEA based on Mhc (Dme)
- myh4l: implicated via orthology, IEA based on Mhc (Dme)
- col9a1: marker via orthology, IEA based on COL9A1 (Hsa)
- apoe: implicated via orthology, IEA based on APOE (Hsa)
- XB5909790: marker via orthology, IEA based on TXN (Hsa)
- mmp2: marker via orthology, IEA based on MMP2 (Hsa)
- tpm2: implicated via orthology, IEA based on Tm2 (Dme)
- bax: marker via orthology, IEA based on Bax (Rno)
- mmp14 (matrix metallopeptidase 14): marker via orthology, IEA based on MMP14 (Hsa)
- ube2i: marker via orthology, IEA based on UBE2I (Hsa)
- rbfox1: marker via orthology, IEA based on RBFOX1 (Hsa)
- tnni2: implicated via orthology, IEA based on wupA (Dme)
- nppa: marker via orthology, IEA based on NPPA (Hsa)
- cxcr3.2: implicated via orthology, IEA based on Cxcr3 (Rno)
- mhc1-uba7.4: implicated via orthology, IEA based on HFE (Hsa)
- abcc9: implicated via orthology, IEA based on ABCC9 (Hsa)
- cyp1a1: marker via orthology, IEA based on CYP1A1 (Hsa)
- eef1a1o: implicated via orthology, IEA based on TEF2 (Sce)
- nos2: marker via orthology, IEA based on NOS2 (Hsa)
- col4a5: marker via orthology, IEA based on COL4A5 (Hsa)
- esrrb: implicated via orthology, IEA based on Esrrb (Mmu)
- cat.2 (catalase, gene 2): marker via orthology, IEA based on CAT (Hsa)
- ilk: implicated via orthology, IEA based on Ilk (Mmu)
- ece1: marker via orthology, IEA based on ECE1 (Hsa)
- myl2: implicated via orthology, IEA based on MYL2 (Hsa)
- mhc1-uba16.2: implicated via orthology, IEA based on HFE (Hsa)
- rxra (retinoid X receptor alpha): implicated via orthology, IEA based on Rxra (Mmu)
- LOC101730386: implicated via orthology, IEA based on Mhc (Dme)
- pdlim5: implicated via orthology, IEA based on Pdlim5 (Mmu)
- LOC100495212 (myosin-4-like): implicated via orthology, IEA based on Mhc (Dme)
- sdhaf4: implicated via orthology, IEA based on Sdhaf4 (Mmu)
- ppcdc: implicated via orthology, IEA based on CAB3 (Sce), SIS2 (Sce), VHS3 (Sce)
- dll4: implicated via orthology, IEA based on Delta (Dme)
- obscn: marker via orthology, IEA based on OBSCN (Hsa)
- cat.3: marker via orthology, IEA based on CAT (Hsa)
- prox1: implicated via orthology, IEA based on Prox1 (Mmu)
- stim2 (stromal interaction molecule 2): implicated via orthology, IEA based on Stim (Dme)
- itpr1: implicated via orthology, IEA based on ITPR1 (Hsa)
- cenpf: implicated via orthology, IEA based on Cenpf (Mmu)
- agt (angiotensinogen): marker via orthology, IEA based on Agt (Rno) | implicated via orthology, IEA based on AGT (Hsa)
- mmp1: implicated via orthology, IEA based on MMP1 (Hsa) | marker via orthology, IEA based on MMP1 (Hsa)
- nfatc4: implicated via orthology, IEA based on NFATC4 (Hsa)
- orai2 (ORAI calcium release-activated calcium modulator 2): implicated via orthology, IEA based on Orai (Dme)
- celf5: implicated via orthology, IEA based on bru3 (Dme)
- casp8: marker via orthology, IEA based on Casp8 (Rno)
- stk4: implicated via orthology, IEA based on STK4 (Hsa)
- adrb2: implicated via orthology, IEA based on Adrb2 (Rno)
- fkrp: implicated via orthology, IEA based on FKRP (Hsa)
- rttn: implicated via orthology, IEA based on ana3 (Dme)
- gdf1: marker via orthology, IEA based on GDF1 (Hsa)
- map3k7: marker via orthology, IEA based on MAP3K7 (Hsa)
- ranbp1: marker via orthology, IEA based on RANBP1 (Hsa)
- rbpj: implicated via orthology, IEA based on RBPJ (Hsa)
- casp9: marker via orthology, IEA based on Casp9 (Rno)
- LOC100493121 (myosin-4): implicated via orthology, IEA based on Mhc (Dme)
- mbnl3 (muscleblind-like splicing regulator 3): implicated via orthology, IEA based on mbl (Dme)

Further genes annotated to more specific terms (30):
- tcap (titin-cap)
- tnnc1 (troponin C1, slow skeletal and cardiac type)
- stat3 (signal transducer and activator of transcription 3 gene 1)
- mybpc3 (myosin binding protein C3)
- stat3.2 (signal transducer and activator of transcription 3, gene 2)
- actn2 (actinin alpha 2)
- lama4 (laminin subunit alpha 4)
- mhc2-daa (major histocompatibility complex, class II, DA alpha)
- raf1 (Raf-1 proto-oncogene, serine/threonine kinase)
- aifm1 (apoptosis inducing factor, mitochondria associated 1)
- jph2 (junctophilin 2)
- rpl3l (ribosomal protein L3 like)
- sgcg (sarcoglycan gamma)
- bag5 (BAG cochaperone 5)
- gatad1 (GATA zinc finger domain containing 1)
- sgcz (sarcoglycan zeta)
- prdm16 (PR domain 16)
- lmnb2 (lamin B2)
- fktn (fukutin)
- lmnb3 (lamin B3)
- trpc5 (transient receptor potential cation channel, subfamily C, member 5)
- lmnb1 (lamin B1)
- scn5a (sodium channel, voltage gated, type V alpha subunit)
- cryab (crystallin alpha B)
- dot1l (DOT1-like histone H3K79 methyltransferase)
- cyp11b1 (cytochrome P450 family 11 subfamily B member 1)
- slc25a4 (solute carrier family 25 member 4)
- dnajc19 (DnaJ heat shock protein family (Hsp40) member C19)
- sdha (succinate dehydrogenase complex subunit A, flavoprotein (Fp))
- mypn (myopalladin)

Identifier: DOID:12930
Synonyms: congestive cardiomyopathies; congestive cardiomyopathy; dilated cardiomyopathies; LEFT VENTRICULAR DILATATION
Parent terms: is a intrinsic cardiomyopathy; is a Cardiomegaly
Child terms with annotated genes: dilated cardiomyopathy 3C (1); dilated cardiomyopathy 2C (1); dilated cardiomyopathy 2D (1); dilated cardiomyopathy 2E (1); dilated cardiomyopathy 2F (1); dilated cardiomyopathy 2G (1); 3-methylglutaconic aciduria type 5 (1); hypertrophic cardiomyopathy 25 (1); dilated cardiomyopathy 1C (1); dilated cardiomyopathy 1CC (1); dilated cardiomyopathy 1A (5); dilated cardiomyopathy 1D (1); dilated cardiomyopathy 1V (1); dilated cardiomyopathy 1AA (1); dilated cardiomyopathy 1H (7); dilated cardiomyopathy 1G (1); dilated cardiomyopathy 1I (1); dilated cardiomyopathy 1NN (1); dilated cardiomyopathy 1E (1); dilated cardiomyopathy 1Z (1); dilated cardiomyopathy 1GG (1); dilated cardiomyopathy 1L (3); dilated cardiomyopathy 1JJ (1); dilated cardiomyopathy 1P (1); dilated cardiomyopathy 1J (1); dilated cardiomyopathy 2B (1); dilated cardiomyopathy 1B (1); dilated cardiomyopathy 1X (1); dilated cardiomyopathy 1KK (1); dilated cardiomyopathy 1W (1); dilated cardiomyopathy 1DD (1); dilated cardiomyopathy 1HH (1); dilated cardiomyopathy 1M (1); dilated cardiomyopathy 1II (1); dilated cardiomyopathy 1O (1); dilated cardiomyopathy 1EE (1); dilated cardiomyopathy 1S (16); dilated cardiomyopathy 1U (1); dilated cardiomyopathy 1R (1); dilated cardiomyopathy 1Y (1); dilated cardiomyopathy 1BB (1); dilated cardiomyopathy 1FF (1); dilated cardiomyopathy 2A (1); dilated cardiomyopathy-hypergonadotropic hypogonadism syndrome (1); Dilated Cardiomyopathy with Left Ventricular Noncompaction (2); peripartum cardiomyopathy (2)
